Set: nav1
Species: Homo sapiens
Database: Harmonizome dataset GeneRIF Biological Term Annotations
Description: neuron navigator 1. This gene belongs to the neuron navigator family and is expressed predominantly in the nervous system. The encoded protein contains coiled-coil domains and a conserved AAA domain characteristic for ATPases associated with a variety of cellular activities. This gene is similar to unc-53, a Caenorhabditis elegans gene involved in axon guidance. The exact function of this gene is not known, but it is thought to play a role in in neuronal development and regeneration. Alternative splicing results in multiple transcript variants. [provided by RefSeq, Nov 2009] (NCBI Entrez Gene Database, 89796)
Set type: biological term
Association: gene-biological term associations from literature-supported statements describing functions of genes
Measurement: association by literature curation

Genes (6):
TRIO, PTPN3, SCN2A, SCN5A, SCN10A, NAV1
